Organism: Rattus norvegicus
Source: DrugCentral

Targets (15):
- Htr1a (5-hydroxytryptamine receptor 1A): pKd 5.07; gpcr
- Htr1b (5-hydroxytryptamine receptor 1B): pKd 5.07; gpcr
- Htr1d (5-hydroxytryptamine receptor 1D): pKd 5.07; gpcr
- Htr1f (5-hydroxytryptamine receptor 1F): pKd 5.07; gpcr
- Htr2a (5-hydroxytryptamine receptor 2A): pKd 5.07; gpcr
- Htr2b (5-hydroxytryptamine receptor 2B): pKd 5.07; gpcr
- Htr2c (5-hydroxytryptamine receptor 2C): pKd 5.07; gpcr
- Htr3a (5-hydroxytryptamine receptor 3A): pKd 5.07; gpcr
- Htr3b (5-hydroxytryptamine receptor 3B): pKd 5.07; gpcr
- Htr4 (5-hydroxytryptamine receptor 4): pKd 5.07; gpcr
- Htr5a (5-hydroxytryptamine receptor 5A): pKd 5.07; gpcr
- Htr5b (5-hydroxytryptamine (serotonin) receptor 5B): pKd 5.07; gpcr
- Htr6 (5-hydroxytryptamine receptor 6): pKd 5.07; gpcr
- Htr7 (5-hydroxytryptamine receptor 7): pKd 5.07; gpcr
- Taar1 (trace-amine-associated receptor 1): agonist; pEC50 7.2; gpcr

Compound: tyramine
